Organism: Homo sapiens
Source: miEAA, NPInter mature

microRNAs (8):
- hsa-miR-214-5p
- hsa-miR-338-3p
- hsa-miR-34a-3p
- hsa-miR-6884-5p
- hsa-miR-532-3p
- hsa-miR-485-3p
- hsa-miR-486-3p
- hsa-miR-9-5p

microRNA set: NONHSAG047570
